Organism: Homo sapiens
Source: GTRD 20.06 (part 4 of 6)
Method: at least one ChIP-seq meta-cluster of the factor in the promoter, -1000 to +100 bp from the transcription start site

Bound genes, continued:
GPR35, GPR37, GPR55, GPR68, GPR85, GPR88, GPRACR, GPRASP1, GPRC5A, GPRC5B, GPRC5C, GPRC5D-AS1, GPRIN1, GPS2P2, GPSM2, GPSM3, GPT2, GPX2, GPX4, GPX5, GPX7, GPX8, GRAMD1A, GRAMD1B, GRAMD1C,
GRAMD2A, GRAMD4, GRAP2, GRASLND, GRB10, GRB2, GREB1, GREB1L, GREM1, GREM2, GRHL1, GRHL3, GRIA2, GRID1, GRID1-AS2, GRIFIN, GRIK4, GRIK5, GRIN1, GRIN2A, GRIN3B, GRINA, GRIPAP1, GRK2, GRK4,
GRK5, GRK6, GRM8, GRN, GRPEL1, GRPEL2, GRSF1, GRTP1, GRTP1-AS1, GRWD1, GS1-204I12.4, GS1-24F4.2, GS1-279B7.1, GSAP, GSDMA, GSDMC, GSDMD, GSDME, GSE1, GSEC, GSK3A, GSK3B, GSK3B-DT, GSN, GSPT1,
GSR, GSTA4, GSTCD, GSTK1, GSTM2, GSTO1, GSTO2, GSTO3P, GSTP1, GSTZ1, GSX1, GSX2, GTF2A1, GTF2A1-AS1, GTF2A2, GTF2B, GTF2E1, GTF2E2, GTF2H1, GTF2H3, GTF2H4, GTF2I, GTF2IP12, GTF2IP4, GTF2IRD1P1,
GTF2IRD2B, GTF3A, GTF3C1, GTF3C2, GTF3C2-AS2, GTF3C3, GTPBP1, GTPBP2, GTPBP3, GTPBP4, GTPBP6, GTPBP8, GTSE1, GTSE1-DT, GUCD1, GUCY1A1, GUCY1B1, GUCY2D, GUK1, GULP1, GUSB, GUSBP1, GUSBP11, GUSBP2, GUSBP5,
GVINP1, GVQW3, GXYLT1, GXYLT1P5, GXYLT2, GYG1, GYG2, GYS1, GZF1, GZMB, H1-10, H1-2, H1-3, H1-4, H2AC10P, H2AC11, H2AC13, H2AC15, H2AC16, H2AC17, H2AC25, H2AC7, H2AC8, H2AZ2-DT, H2BC10,
H2BC11, H2BC12, H2BC15, H2BC17, H2BC26, H2BC5, H2BC6, H2BC7, H3-3A, H3-3B, H3C1, H3C10, H3C12, H3C6, H3C9P, H3P11, H3P21, H3P33, H3P42, H4C1, H4C13, H4C16, H4C8, H6PD, HAAO,
HABP2, HABP4, HACD1, HACD2, HACD3, HACE1, HACL1, HACL2, HADH, HADHB, HAFML, HAGH, HAGHL, HAGLR, HAO2, HAP1, HAPLN1, HAPLN3, HAPSTR1, HARBI1, HAS3, HAT1, HAUS3, HAUS4, HAUS8,
HAVCR2, HAX1, HBM, HBP1, HBS1L, HBZP1, HCCS, HCCS-DT, HCFC1, HCFC2, HCG15, HCG18, HCG20, HCG25, HCG27, HCK, HCP5, HCRTR1, HCST, HDAC1, HDAC10, HDAC11, HDAC11-AS1, HDAC1P2, HDAC2,
HDAC3, HDAC4, HDAC4-AS1, HDAC5, HDAC6, HDAC7, HDAC8, HDAC9, HDDC3, HDGF, HDGFL2, HDGFL3, HDHD2, HDHD3, HDHD5, HDHD5-AS1, HDIP1, HDLBP, HEATR1, HEATR3, HEATR5A-DT, HEATR5B, HEBP1, HEBP2, HECA,
HECTD1, HECTD3, HECW2, HEG1, HELB, HELLS, HELQ, HELZ, HELZ2, HEMGN, HEMK1, HENMT1, HEPH, HEPHL1, HERC2P2, HERC3, HERC4, HERC5, HERC6, HERPUD1, HERPUD2, HERPUD2-AS1, HES2, HES4, HES6,
HEXB, HEXIM1, HEXIM2, HEY1, HEY2, HEY2-AS1, HGD, HGFAC, HGH1, HHAT, HHATL, HHEX, HHIP, HHIPL2, HIBADH, HIBCH, HIC1, HID1, HID1-AS1, HIF1A-AS3, HIF1AN, HIF3A, HIGD1AP8, HIGD2AP1, HIGD2B,
HILPDA, HILPDA-AS1, HINT1, HINT2, HINT3, HIP1, HIP1R, HIPK1, HIPK1-AS1, HIPK3, HIRA, HIRIP3, HIST1H3B, HIVEP1, HIVEP2, HK1, HK2, HK2-DT, HK3, HLA-A, HLA-B, HLA-DMA, HLA-DMB, HLA-F, HLCS,
HLF, HLTF, HLTF-AS1, HLX, HLX-AS1, HM13, HM13-AS1, HMBOX1, HMBS, HMCES, HMCN1, HMCN2, HMG20A, HMG20B, HMGA1, HMGA2-AS1, HMGB1, HMGB1P50, HMGB2, HMGB3P22, HMGB3P28, HMGB3P4, HMGB4, HMGCL, HMGCR,
HMGCS1, HMGN1, HMGN2, HMGN4, HMGXB3, HMGXB4, HMMR, HMOX1, HMX2, HNF1A-AS1, HNF4G, HNMT, HNRNPA0, HNRNPA1, HNRNPA1P45, HNRNPA1P49, HNRNPA1P70, HNRNPA2B1, HNRNPA3, HNRNPAB, HNRNPCP10, HNRNPD, HNRNPDL, HNRNPF, HNRNPH1,
HNRNPH3, HNRNPK, HNRNPL, HNRNPLL, HNRNPM, HNRNPR, HNRNPU, HNRNPUL1, HOMER1, HOMER2, HOMER3, HOMEZ, HOOK2, HOOK3, HOTAIRM1, HOXA-AS3, HOXA1, HOXA10, HOXA11, HOXA11-AS, HOXA3, HOXB6, HOXC13-AS, HOXC6, HOXC9,
HOXD3, HP1BP3, HPCA, HPCAL1, HPCAL4, HPF1, HPGDS, HPN, HPRT1, HPS3, HPS4, HPS5, HPSE, HPX, HRAS, HRCT1, HRH1, HRH2, HRH3, HS1BP3, HS3ST2, HS6ST1, HSCB, HSD11B1, HSD11B1L,
HSD11B2, HSD17B1-AS1, HSD17B11, HSD17B12, HSD17B14, HSD17B3, HSD17B4, HSD17B6, HSD3B7, HSD52, HSDL2, HSF1, HSF2BP, HSF4, HSP90AA1, HSP90AB1, HSP90AB2P, HSP90AB3P, HSP90B1, HSPA12A, HSPA12B, HSPA14, HSPA1A, HSPA1B, HSPA1L,
HSPA2, HSPA2-AS1, HSPA4, HSPA4L, HSPA5, HSPA5-DT, HSPA6, HSPA8, HSPA9, HSPB1, HSPB2, HSPB2-C11orf52, HSPB6, HSPB7, HSPB8, HSPBAP1, HSPBP1, HSPD1, HSPE1, HSPE1-MOB4, HSPG2, HSPH1, HTATSF1, HTD2, HTR1B,
HTR3A, HTR3D, HTR5A, HTR7P1, HTRA2, HTRA4, HTT, HTT-AS, HUS1, HUS1B, HUWE1, HYAL2, HYAL3, HYCC2, HYKK, HYLS1, HYOU1, IAH1, IARS1, IBA57, IBA57-DT, ICA1, ICA1L, ICAM1, ICAM2,
ICAM3, ICAM4, ICAM4-AS1, ICAM5, ICE2, ICMT, ICMT-DT, ID1, ID2, ID2-AS1, ID3, IDE, IDH1, IDH1-AS1, IDH2, IDI1, IDS, IDUA, IER2, IER5, IFFO2, IFI16, IFI27, IFI27L1, IFI30,
IFI35, IFI44, IFI44L, IFI6, IFIT2, IFIT5, IFITM1, IFITM10, IFITM2, IFITM3, IFNA2, IFNAR1, IFNAR2, IFNG-AS1, IFNGR1, IFNGR2, IFNL4P1, IFNLR1, IFRD1, IFRD2, IFT122, IFT140, IFT20, IFT22, IFT25,
IFT38, IFT46, IFT54, IFT56, IFT57, IFT70A, IFT70B, IFT74, IFT80, IFT88, IFTAP, IGBP1, IGDCC3, IGF1, IGF1R, IGF2, IGF2BP1, IGF2BP2, IGF2BP2-AS1, IGF2BP3, IGF2R, IGFBP2, IGFBP3, IGFBP5, IGFBP6,
IGFBP7, IGFBPL1, IGFLR1, IGHD3-10, IGHD3-22, IGHD3-9, IGHD4-11, IGHD7-27, IGHJ1, IGHJ2, IGHJ2P, IGHJ3, IGHJ4, IGHMBP2, IGHV1-14, IGHV2-26, IGHV3-54, IGHV3-57, IGHV3-73, IGHV6-1, IGHVII-65-1, IGKC, IGKV1D-8, IGKV2-30, IGKV4-1,
IGLC1, IGLJ5, IGLL1, IGLV1-47, IGLV1-51, IGLV2-23, IGLV4-60, IGLV4-69, IGLV5-48, IGLV7-46, IGLVI-63, IGLVV-66, IGSF11, IGSF22, IGSF9, IGSF9B, IHH, IK, IKBKB, IKBKB-DT, IKBKE, IKBKG, IKZF1, IKZF2, IKZF3,
IKZF4, IKZF5, IL10RA, IL10RB, IL12A, IL12A-AS1, IL13, IL13RA1, IL15, IL15RA, IL16, IL17D, IL17RA, IL17RD, IL17RE, IL17REL, IL18R1, IL18RAP, IL19, IL1B, IL1R1, IL1R2, IL1RAP, IL1RN, IL21,
IL21R, IL22RA1, IL23A, IL2RB, IL2RG, IL31, IL31RA, IL36RN, IL3RA, IL4I1, IL4R, IL5, IL5RA, IL6R, IL6ST, IL6ST-DT, IL7, IL7R, IL9R, ILDR2, ILF3, ILF3-DT, ILK, ILKAP, ILRUN,
ILRUN-AS1, IMMP1L, IMMP2L, IMMT, IMP3, IMP4, IMPA1, IMPA2, IMPACT, IMPDH1, IMPDH2, IMPG1, INA, INAFM1, INAFM2, INCA1, ING1, ING2, ING2-DT, ING3, ING5, INGX, INHBA, INHBB, INHBE,
INKA1, INKA2, INKA2-AS1, INMT, INMT-MINDY4, INO80, INO80B, INO80B-WBP1, INO80C, INO80E, INPP1, INPP4A, INPP5A, INPP5B, INPP5D, INPP5F, INPP5K, INPPL1, INSC, INSIG1, INSIG1-DT, INSR, INSYN1, INTS1, INTS10,
INTS11, INTS12, INTS13, INTS14, INTS4, INTS6, INTS6-AS1, INTS7, INTS9, INVS, IP6K1, IP6K2, IPCEF1, IPMK, IPO11, IPO4, IPO5, IPO8, IPO9, IPO9-AS1, IQANK1, IQCB1, IQCC, IQCE, IQCH-AS1,
IQCK, IQCN, IQGAP1, IQGAP2, IQGAP3, IQSEC1, IQSEC3P3, IRAG1-AS1, IRAG2, IRAK1, IRAK1BP1, IRAK2, IRAK3, IRAK4, IREB2, IRF1, IRF2, IRF2-DT, IRF2BP2, IRF2BPL, IRF3, IRF4, IRF5, IRF7, IRF8,
IRGQ, IRS2, IRX3, IRX5, ISCA1, ISCU, ISG15, ISG20, ISG20L2, ISL2, ISLR, ISLR2, ISM1, ISOC2, IST1, ISY1, ISY1-RAB43, ISYNA1, ITFG2, ITGA1, ITGA11, ITGA2, ITGA2B, ITGA3, ITGA4,
ITGA5, ITGA6, ITGA7, ITGA9-AS1, ITGAD, ITGAE, ITGAEP1, ITGAL, ITGAM, ITGAX, ITGB1, ITGB1-DT, ITGB1BP1, ITGB2, ITGB2-AS1, ITGB3, ITGB3BP, ITGB4, ITGB5, ITGB6, ITGB7, ITGB8, ITGB8-AS1, ITGBL1, ITIH4,
ITIH5, ITK, ITM2A, ITM2B, ITM2BP1, ITM2C, ITPK1, ITPKA, ITPKB, ITPKB-IT1, ITPR1, ITPR2, ITPR3, ITPRID2, ITPRIP, ITPRIPL1, ITSN1, ITSN2, IVD, IVNS1ABP, IWS1, IZUMO4, JADE1, JADE2, JAG1,
JAG2, JAGN1, JAK1, JAK3, JAKMIP2-AS1, JARID2, JARID2-AS1, JAZF1, JCAD, JCHAIN, JDP2, JKAMP, JMJD1C, JMJD4, JMJD6, JMJD7, JMJD7-PLA2G4B, JMJD8, JMY, JOSD1, JOSD2, JPH3, JPT2, JPX, JRK,
JRKL, JSRP1, JTB, JTB-DT, JUN, JUNB, JUND, JUP, KALRN, KANK1, KANK3, KANK4, KANSL1, KANSL1-AS1, KANSL1L, KANSL3, KARS1, KASH5, KAT14, KAT2B, KAT5, KAT6A, KAT6B, KAT7, KAT8,
KATNA1, KATNAL1, KATNAL2, KATNB1, KATNBL1, KATNIP, KAZALD1, KAZALD1-DT, KAZN, KBTBD11-OT1, KBTBD2, KBTBD3, KBTBD4, KBTBD6, KBTBD6-DT, KBTBD7, KC6, KC877982.1, KCMF1, KCNA2, KCNAB2, KCNB1, KCNC1, KCNC3, KCNC4-DT,
KCND3, KCND3-IT1, KCNE3, KCNF1, KCNG1, KCNG3, KCNH1, KCNH2, KCNH3, KCNH7, KCNH8, KCNIP1, KCNIP2, KCNIP2-AS1, KCNIP3, KCNJ1, KCNJ11, KCNJ2, KCNJ2-AS1, KCNJ5-AS1, KCNJ8, KCNK10, KCNK12, KCNK13, KCNK15,
KCNK17, KCNK4, KCNK5, KCNK6, KCNMA1, KCNMA1-AS1, KCNMB2, KCNMB3, KCNN3, KCNN4, KCNQ1, KCNQ1OT1, KCNQ2, KCNQ3, KCNQ4, KCNQ5, KCNS1, KCNS2, KCNS3, KCNT1, KCNT2, KCP, KCTD1, KCTD10, KCTD12,
KCTD13, KCTD14, KCTD15, KCTD18, KCTD19, KCTD2, KCTD20, KCTD21, KCTD21-AS1, KCTD6, KCTD7, KCTD8, KCTD9, KDELR1, KDELR2, KDM1A, KDM1B, KDM2A, KDM2B, KDM3A, KDM4C, KDM5A, KDM5B, KDM5C, KDM6B,
KDM7A, KDM7A-DT, KDR, KDSR, KDSR-DT, KEAP1, KHDC1, KHDC1-AS1, KHDRBS3, KHK, KHNYN, KIAA0232, KIAA0319L, KIAA0408, KIAA0513, KIAA0586, KIAA0753, KIAA0825, KIAA0930, KIAA1143, KIAA1191, KIAA1217, KIAA1328, KIAA1549, KIAA1586,
KIAA1614, KIAA1671, KIAA1958, KIAA2012, KIAA2013, KIDINS220, KIF11, KIF13A, KIF13B, KIF14, KIF15, KIF16B, KIF17, KIF18A, KIF18B, KIF19, KIF1A, KIF1B, KIF1C, KIF20A, KIF20B, KIF21A, KIF21B, KIF22, KIF23,
KIF23-AS1, KIF26A, KIF26B, KIF27, KIF2A, KIF2C, KIF3A, KIF3C, KIF4A, KIF5A, KIF5C, KIF6, KIF7, KIF9, KIFAP3, KIFBP, KIFC1, KIFC2, KIFC3, KIN, KIR2DL4, KIRREL3, KIRREL3-AS3, KIZ, KL,
KLC1, KLC4, KLF10, KLF13, KLF14, KLF15, KLF16, KLF17P2, KLF2, KLF2-DT, KLF3, KLF4, KLF5, KLF6, KLF7, KLHDC10, KLHDC2, KLHDC3, KLHDC4, KLHDC7B, KLHDC8A, KLHDC8B, KLHDC9, KLHL10, KLHL11,
KLHL14, KLHL17, KLHL18, KLHL2, KLHL20, KLHL21, KLHL22, KLHL24, KLHL25, KLHL26, KLHL27, KLHL28, KLHL3, KLHL35, KLHL38, KLHL41, KLHL42, KLHL6, KLHL6-AS1, KLHL7, KLHL8, KLK2, KLLN, KLRG1, KLRG2,
KLRK1, KMT2A, KMT2B, KMT2C, KMT2D, KMT2E, KMT5A, KMT5B, KMT5C, KNDC1, KNOP1, KPNA1, KPNA2, KPNA2P1, KPNA6, KPNB1, KPNB1-DT, KPTN, KRABD3, KRABD4, KRAS, KRCC1, KREMEN1, KREMEN2, KRI1,
KRR1, KRT10, KRT10-AS1, KRT12, KRT13, KRT17, KRT18P3, KRT18P53, KRT18P55, KRT18P59, KRT19, KRT34, KRT36, KRT38, KRT6A, KRT7, KRT8, KRT80, KRT83, KRT87P, KRT8P12, KRT8P28, KRT9, KRTAP1-5, KRTAP10-8,
KRTAP10-9, KRTAP12-3, KRTAP12-5P, KRTAP16-1, KRTAP2-2, KRTAP2-4, KRTAP2-5P, KRTAP20-2, KRTAP4-5, KRTAP5-1, KRTAP5-10, KRTAP5-11, KRTAP5-14P, KRTAP5-5, KRTAP5-8, KRTCAP2, KRTCAP3, KRTDAP, KSR1, KTN1, KTN1-AS1, KU-MEL-3, KXD1, KY, KYAT1,
L1CAM, L2HGDH, L3HYPDH, L3MBTL1, L3MBTL3, LACC1, LACTB, LACTB2-AS1, LACTBL1, LAD1, LAGE3, LAIR1, LAIR2, LALBA, LAMA2, LAMA3, LAMA4, LAMB1, LAMC1, LAMC3, LAMP1, LAMP2, LAMTOR1, LAMTOR2, LAMTOR4,
LAMTOR5, LAMTOR5-AS1, LAP3, LAPTM4A, LAPTM4B, LAPTM5, LARGE2, LARP1, LARP1B, LARP4B, LARS1, LARS2, LASP1, LAT, LAT2, LATS1, LATS2, LAX1, LAYN, LBH, LBHD1, LBR, LBX2, LCA5L, LCDR,
LCE1A, LCK, LCMT1, LCMT1-AS1, LCMT2, LCN6, LCNL1, LCOR, LCP1, LCP2, LDAH, LDB1, LDC1P, LDHA, LDHB, LDLR, LDLRAD3, LDLRAD4, LDLRAP1, LEF1, LEF1-AS1, LEFTY1, LEFTY2, LEKR1, LEMD1,
LEMD1-DT, LEMD2, LENG8, LENG9, LEO1, LEPR, LEPROT, LEPROTL1, LERFS, LETM1, LETMD1, LFNG, LGALS1, LGALS12, LGALS2, LGALS3BP, LGALS4, LGALS8, LGALS9, LGALS9C, LGALSL, LGI1, LGI2, LGI3, LGI4,
LGMN, LGR4, LGR5, LGR6, LHFPL2, LHPP, LHX2, LHX3, LHX4, LHX6, LHX8, LIAS, LIAT1, LIFR-AS1, LIG1, LIG4, LILRA1, LILRA4, LILRB1, LILRB2, LILRP2, LIMA1, LIMCH1, LIMD1, LIMD2,
LIMK1, LIMK2, LIMS1, LIMS2, LIN28B, LIN28B-AS1, LIN54, LIN7B, LIN7C, LIN9, LINC-PINT, LINC00028, LINC00114, LINC00161, LINC00200, LINC00216, LINC00240, LINC00303, LINC00305, LINC00327, LINC00336, LINC00339, LINC00355, LINC00426, LINC00454,
LINC00463, LINC00466, LINC00467, LINC00471, LINC00472, LINC00473, LINC00506, LINC00517, LINC00528, LINC00539, LINC00564, LINC00602, LINC00605, LINC00629, LINC00635, LINC00652, LINC00656, LINC00662, LINC00667, LINC00670, LINC00680, LINC00687, LINC00689, LINC00703, LINC00706,
LINC00845, LINC00847, LINC00850, LINC00853, LINC00856, LINC00863, LINC00869, LINC00871, LINC00877, LINC00881, LINC00886, LINC00901, LINC00921, LINC00926, LINC00933, LINC00937, LINC00941, LINC00964, LINC00970, LINC00973, LINC00993, LINC00996, LINC01003, LINC01011, LINC01013,
LINC01022, LINC01066, LINC01082, LINC01089, LINC01093, LINC01095, LINC01103, LINC01116, LINC01126, LINC01128, LINC01132, LINC01134, LINC01145, LINC01149, LINC01163, LINC01194, LINC01198, LINC01203, LINC01205, LINC01210, LINC01215, LINC01259, LINC01270, LINC01271, LINC01275,
LINC01322, LINC01342, LINC01347, LINC01348, LINC01350, LINC01353, LINC01354, LINC01359, LINC01366, LINC01391, LINC01409, LINC01410, LINC01431, LINC01433, LINC01460, LINC01479, LINC01480, LINC01483, LINC01485, LINC01506, LINC01507, LINC01511, LINC01531, LINC01535, LINC01550,
LINC01553, LINC01558, LINC01559, LINC01563, LINC01565, LINC01569, LINC01586, LINC01600, LINC01606, LINC01607, LINC01619, LINC01623, LINC01625, LINC01635, LINC01644, LINC01664, LINC01671, LINC01679, LINC01686, LINC01703, LINC01730, LINC01738, LINC01750, LINC01751, LINC01776,
LINC01778, LINC01779, LINC01780, LINC01802, LINC01812, LINC01818, LINC01819, LINC01844, LINC01852, LINC01864, LINC01914, LINC01915, LINC01931, LINC01933, LINC01961, LINC01962, LINC01968, LINC01970, LINC02014, LINC02018, LINC02022, LINC02026, LINC02028, LINC02029, LINC02035,
LINC02090, LINC02098, LINC02104, LINC02112, LINC02115, LINC02126, LINC02139, LINC02153, LINC02168, LINC02172, LINC02174, LINC02179, LINC02193, LINC02202, LINC02210, LINC02236, LINC02251, LINC02280, LINC02282, LINC02285, LINC02288, LINC02289, LINC02293, LINC02321, LINC02325,
LINC02343, LINC02347, LINC02352, LINC02356, LINC02361, LINC02363, LINC02391, LINC02404, LINC02453, LINC02454, LINC02458, LINC02470, LINC02481, LINC02482, LINC02501, LINC02511, LINC02518, LINC02519, LINC02525, LINC02569, LINC02576, LINC02593, LINC02608, LINC02609, LINC02610,
LINC02613, LINC02614, LINC02615, LINC02642, LINC02644, LINC02658, LINC02674, LINC02704, LINC02709, LINC02711, LINC02714, LINC02722, LINC02731, LINC02733, LINC02734, LINC02739, LINC02762, LINC02777, LINC02798, LINC02815, LINC02817, LINC02831, LINC02843, LINC02846, LINC02851,
LINC02863, LINC02870, LINC02875, LINC02889, LINC02898, LINC02901, LINC02909, LINC02930, LINC02941, LINC02951, LINC02955, LINC02958, LINC02980, LINC02983, LINC03002, LINC03008, LINC03009, LINC03011, LINC03013, LINC03014, LINC03015, LINC03017, LINC03021, LINC03034, LINC03040,
LINC03053, LINC03062, LINC03065, LINC03100, LINC03107, LINC03110, LINC03125, LINC03140, LINGO1, LINGO4, LIPA, LIPC-AS1, LIPE, LIPF, LIPT1, LIPT2, LITAF, LITATS1, LL0XNC01-250H12.3, LLGL1, LLGL2, LLPH, LMAN1L, LMAN2, LMAN2L,
LMBR1, LMBR1L, LMCD1, LMF1, LMF2, LMLN, LMNA, LMNB1, LMNB1-DT, LMNTD1, LMNTD2, LMO2, LMO7, LMO7-AS1, LMOD1, LMTK1, LNC-LBCS, LNCATV, LNCMB1, LNCMB2, LNCOC1, LNCOG, LNP1, LNPEP, LNPK,
LNX2, LOC100128052, LOC100128362, LOC100129573, LOC100130357, LOC100131038, LOC100131348, LOC100131496, LOC100132977, LOC100133225, LOC100287498, LOC100288172, LOC100418723, LOC100419685, LOC100419692, LOC100419851, LOC100419928, LOC100419977, LOC100420053, LOC100420066, LOC100420226, LOC100421173, LOC100421259, LOC100421347, LOC100421387,
LOC100421775, LOC100422188, LOC100422225, LOC100422453, LOC100422639, LOC100505942, LOC100506235, LOC100507053, LOC100507250, LOC100507384, LOC100652758, LOC100859919, LOC100996660, LOC101926907, LOC101927018, LOC101927143, LOC101927253, LOC101927259, LOC101927269, LOC101927344, LOC101927588, LOC101927608, LOC101927661, LOC101927687, LOC101927702,
LOC101927708, LOC101927727, LOC101927793, LOC101927993, LOC101928008, LOC101928053, LOC101928295, LOC101928389, LOC101928446, LOC101928796, LOC101928881, LOC101929270, LOC101929372, LOC101929408, LOC101929488, LOC101929494, LOC101929532, LOC101929536, LOC101929566, LOC101929657, LOC101929698, LOC102723324, LOC102723536, LOC102723690, LOC102723701,
LOC102723838, LOC102724087, LOC102724159, LOC102724434, LOC102724637, LOC105369147, LOC105369167, LOC105369728, LOC105369908, LOC105370103, LOC105370460, LOC105370489, LOC105370532, LOC105370670, LOC105370777, LOC105370781, LOC105370791, LOC105370792, LOC105370921, LOC105370969, LOC105371046, LOC105371062, LOC105371083, LOC105371240, LOC105371430,
LOC105371734, LOC105371735, LOC105371773, LOC105371899, LOC105372069, LOC105372295, LOC105372424, LOC105372430, LOC105372480, LOC105372558, LOC105372705, LOC105372988, LOC105373411, LOC105373496, LOC105373888, LOC105373953, LOC105373974, LOC105374171, LOC105374655, LOC105374796, LOC105374901, LOC105374971, LOC105375233, LOC105375638, LOC105375743,
LOC105375861, LOC105375924, LOC105376060, LOC105376292, LOC105376314, LOC105376350, LOC105376805, LOC105376892, LOC105378289, LOC105378482, LOC105379109, LOC105379699, LOC107984399, LOC107984643, LOC107984851, LOC107984948, LOC107985020, LOC107986448, LOC112268136, LOC115308161, LOC122526780, LOC124900193, LOC124900201, LOC124900217, LOC124900246,
LOC124900270, LOC124900275, LOC124900298, LOC124900343, LOC124900372, LOC124900375, LOC124900427, LOC124900431, LOC124900433, LOC124900435, LOC124900439, LOC124900442, LOC124900449, LOC124900454, LOC124900498, LOC124900531, LOC124900533, LOC124900538, LOC124900541, LOC124900554, LOC124900558, LOC124901020, LOC124901355, LOC124901449, LOC124901604,
LOC124901827, LOC124901858, LOC124902108, LOC124902280, LOC124902629, LOC124902665, LOC124902769, LOC124902860, LOC124902923, LOC124903037, LOC124903372, LOC124903417, LOC124903523, LOC124903587, LOC124903619, LOC124903629, LOC124903667, LOC124903852, LOC124903931, LOC124904048, LOC124904072, LOC124904154, LOC124904478, LOC124904535, LOC124904544,
LOC124904546, LOC124904582, LOC124904585, LOC124904642, LOC124904695, LOC124904701, LOC124904769, LOC124904795, LOC124904890, LOC124904917, LOC124904965, LOC124905068, LOC124905119, LOC124905170, LOC124905258, LOC124905349, LOC124905594, LOC124906209, LOC124906712, LOC124906892, LOC124907725, LOC124909376, LOC124909425, LOC127814295, LOC153910,
LOC196469, LOC283683, LOC285804, LOC317727, LOC339298, LOC339685, LOC375196, LOC388282, LOC400627, LOC401442, LOC442497, LOC613206, LOC645482, LOC646012, LOC646112, LOC646548, LOC651644, LOC729654, LOC729732, LOC730098, LOC780529, LOC93429, LOH12CR2, LONP1, LONP2,
LONRF1, LONRF3, LOX, LOXL1-AS1, LOXL2, LOXL2-AS1, LOXL3, LPAR1, LPAR2, LPAR5, LPCAT1, LPCAT2BP, LPCAT3, LPCAT4, LPGAT1, LPGAT1-AS1, LPIN1, LPIN2, LPP, LPP-AS2, LPXN, LRAT, LRATD1, LRATD2, LRCH1,
LRCH3, LRFN2, LRFN3, LRFN4, LRFN5, LRIG1, LRIG2, LRIG2-DT, LRP10, LRP11, LRP11-AS1, LRP12, LRP2BP, LRP3, LRP4, LRP4-AS1, LRP5, LRP6, LRP8, LRPAP1, LRR1, LRRC14, LRRC15, LRRC2, LRRC2-AS1,
LRRC23, LRRC27, LRRC28, LRRC3, LRRC3-DT, LRRC32, LRRC36, LRRC37A3, LRRC37A5P, LRRC37A6P, LRRC37B, LRRC4, LRRC40, LRRC41, LRRC42, LRRC43, LRRC45, LRRC47, LRRC49, LRRC51, LRRC52-AS1, LRRC59, LRRC63, LRRC7, LRRC71,
LRRC74B, LRRC75B, LRRC78P, LRRC8A, LRRC8B, LRRC8C, LRRC8C-DT, LRRC8D, LRRC8E, LRRCC1, LRRD1, LRRFIP1, LRRFIP2, LRRK2, LRRTM1, LRTM2, LRWD1, LSAMP, LSG1, LSM1, LSM14A, LSM2, LSM3, LSM4, LSM5,
LSM7, LSM8, LSP1, LSS, LST1, LTA, LTA4H, LTB, LTB4R, LTB4R2, LTBP1, LTBP2, LTBP3, LTBP4, LTBR, LTC4S, LTK, LTN1, LTO1, LUC7L, LUC7L2, LUC7L3, LUCAT1, LURAP1L-AS1, LUZP1,
LUZP2, LY6E, LY6G5C, LY6K, LY6S-AS1, LY75, LY75-CD302, LY86, LY9, LYL1, LYN, LYNX1, LYPD3, LYPD6, LYPLA1, LYPLAL1, LYPLAL1-DT, LYRM1, LYRM4, LYRM7, LYRM9, LYSET, LYSMD1, LYSMD2, LYSMD3,
LYSMD4, LYST, LYVE1, LZIC, LZTFL1, LZTR1, LZTS2, LZTS3, M1AP, M6PR, MAB21L3, MACC1, MACC1-AS1, MACC1-OT1, MACF1, MACIR, MACO1, MACROD2, MACROH2A1, MAD1L1, MAD2L1, MAD2L1BP, MAD2L2, MADCAM1, MADD,
MAEA, MAEL, MAF, MAF1, MAFA, MAFF, MAFG, MAFK, MAG, MAGEA12, MAGEB17, MAGEC3, MAGEF1, MAGI1, MAGI2, MAGI2-AS3, MAGI3, MAIP1, MAK, MAK16, MAL, MALAT1, MALRD1, MALRD1-AS1, MALSU1,
MALT1, MAMDC4, MAML1, MAML2, MAML3, MAMLD1, MAN1A1, MAN1A2, MAN1B1, MAN1B1-DT, MAN1C1, MAN2A2, MAN2B2, MAN2C1, MANBA, MANBAL, MANEA, MANEA-DT, MANEAL, MANF, MANSC1, MAP1A, MAP1B, MAP1LC3A, MAP1LC3B,
MAP1LC3B2, MAP2, MAP2K1, MAP2K2, MAP2K3, MAP2K7, MAP3K1, MAP3K10, MAP3K12, MAP3K14, MAP3K19, MAP3K2, MAP3K2-DT, MAP3K21, MAP3K3, MAP3K4, MAP3K5, MAP3K6, MAP3K7CL, MAP3K8, MAP4, MAP4K1, MAP4K2, MAP4K3, MAP4K3-DT,
MAP4K4, MAP4K5, MAP6, MAP6D1, MAP7, MAP7-AS1, MAP7D1, MAP7D3, MAP9, MAPDA, MAPK1, MAPK10, MAPK12, MAPK13, MAPK14, MAPK3, MAPK6, MAPK6-DT, MAPK7, MAPK8, MAPK8IP1, MAPK8IP2, MAPK8IP3, MAPKAP1, MAPKAPK3,
MAPKAPK5, MAPKAPK5-AS1, MAPKBP1, MAPRE2, MAPRE3-AS1, MAPT, MARCHF1, MARCHF10, MARCHF10-DT, MARCHF2, MARCHF3, MARCHF5, MARCHF6, MARCHF6-DT, MARCHF7, MARCHF8, MARCHF9, MARF1, MARK1, MARK2, MARK2P4, MARK3, MARK4, MARS1, MARVELD1,
MARVELD3, MASP1, MAST1, MAST2, MAST3, MAST4, MASTL, MAT2A, MAT2B, MATCAP2, MATK, MATN1-AS1, MATN2, MAU2, MAVS, MAX, MAZ, MB, MB21D2, MBD1, MBD2, MBD3, MBD3L1, MBD4, MBD5,
MBD6, MBIP, MBLAC2, MBNL1, MBNL1-AS1, MBNL2, MBOAT1, MBOAT7, MBP, MBTD1, MBTPS1, MBTPS2, MC5R, MCAM, MCAT, MCC, MCCC1, MCCC2, MCEE, MCEMP1, MCF2L, MCF2L2, MCFD2, MCHR2-AS1, MCL1,
MCM2, MCM3, MCM3AP, MCM3AP-AS1, MCM4, MCM5, MCM7, MCM8, MCM8-AS1, MCM9, MCOLN3, MCPH1, MCPH1-DT, MCRIP1, MCRIP2, MCRS1, MCTP1, MCTP2, MCTS1, MCTS2, MCU, MCUB, MCUR1-AS1, MDC1, MDFIC,
MDGA1, MDGA2, MDH1, MDH1B, MDH2, MDK, MDM2, MDM4, MDP1, ME1, ME2, ME3, MEA1, MEAK7, MECOM, MECP2, MECR, MED10, MED13, MED13L, MED14, MED15, MED16, MED17, MED18,
MED19, MED20, MED21, MED22, MED23, MED24, MED25, MED26, MED28, MED30, MED31, MED4, MED6, MED7, MED8, MED9, MEDAG, MEF2A, MEF2C, MEF2C-AS1, MEF2C-AS2, MEF2D, MEG3, MEGF6, MEGF8,
MEGF9, MEIOB, MEIOC, MEIS1, MEIS1-AS2, MEIS2, MEIS3, MELTF, MELTF-AS1, MEMO1, MEMO1P4, MEN1, MEOX2, MEPCE, MEST, MESTIT1, MET, METAP1D, Metazoa_SRP, METRN, METRNL, METTL1, METTL13, METTL14-DT, METTL18,
METTL21A, METTL23, METTL24, METTL25, METTL25B, METTL26, METTL27, METTL2B, METTL4, METTL5, METTL5P1, METTL6, METTL8, METTL9, MEX3B, MEX3C, MEX3D, MFAP1, MFAP2, MFAP3, MFAP4, MFF, MFF-DT, MFGE8, MFN1,
MFN1P1, MFNG, MFSD11, MFSD12, MFSD2A, MFSD2B, MFSD8, MGA, MGAT1, MGAT2, MGAT3, MGAT4A, MGAT4B, MGAT5, MGC16275, MGLL, MGME1, MGP, MGRN1, MGST2, MGST3, MHENCR, MIA2, MIA2-AS1, MIA3,
MIAT, MIATNB, MIB1, MIB2, MICA, MICAL1, MICAL2, MICAL3, MICALL1, MICALL2, MICB, MICOS10, MICOS10-DT, MICOS13, MICU2, MID2, MIDEAS, MIDN, MIEN1, MIER1, MIER2, MIER3, MIF, MIF4GD, MIF4GD-DT,
MIGA1, MIGA2, MIIP, MILIP, MILR1, MIMS2, MINAR1, MINCR, MINDY2, MINDY2-DT, MINDY4, MINK1, MIOS, MIPEP, MIPEPP3, MIR100, MIR100HG, MIR1205, MIR1208, MIR122HG, MIR1258, MIR1260A, MIR1269A, MIR1273C, MIR1288,
MIR1299, MIR1302-3, MIR1305, MIR130AHG, MIR140, MIR142HG, MIR145, MIR146B, MIR148B, MIR150, MIR153-1, MIR1537, MIR1538, MIR155HG, MIR1587, MIR17HG, MIR181A2HG, MIR182, MIR185, MIR186, MIR191, MIR193A, MIR193BHG, MIR1976, MIR199A1,
MIR199B, MIR200B, MIR208B, MIR210, MIR210HG, MIR2113HG, MIR223HG, MIR22HG, MIR23A, MIR27A, MIR298, MIR299, MIR30A, MIR3123, MIR3124, MIR3131, MIR3141, MIR3142HG, MIR3143, MIR3153, MIR3154, MIR3155A, MIR3163, MIR3180-5, MIR3181,
MIR3185, MIR3188, MIR3190, MIR3199-2, MIR3202-2, MIR320A, MIR320C1, MIR339, MIR34C, MIR3613, MIR3619, MIR3667HG, MIR3678, MIR3680-1, MIR3681HG, MIR375, MIR378A, MIR378D2HG, MIR3912, MIR3913-1, MIR3921, MIR3926-2, MIR3936HG, MIR3972, MIR3973,
MIR4259, MIR4289, MIR4293, MIR4299, MIR4304, MIR4309, MIR4322, MIR433, MIR4421, MIR4425, MIR4434, MIR4435-2HG, MIR4437, MIR4443, MIR4453HG, MIR4464, MIR4466, MIR4470, MIR4477A, MIR4479, MIR4482, MIR4487, MIR4505, MIR4506, MIR4512,
MIR4513, MIR4515, MIR4519, MIR4521, MIR4525, MIR4530, MIR4535, MIR4637, MIR4638, MIR4643, MIR4645, MIR4664, MIR4674, MIR4706, MIR4710, MIR4727, MIR4733, MIR4734, MIR4736, MIR4744, MIR4753, MIR4754, MIR4757, MIR4777, MIR4787,
MIR4999, MIR5087, MIR5091, MIR5093, MIR516B1, MIR5188, MIR542, MIR548AG2, MIR548AW, MIR548AY, MIR548C, MIR548Z, MIR556, MIR5581, MIR5588, MIR5684, MIR5695, MIR5696, MIR5787, MIR583HG, MIR589, MIR604, MIR6081, MIR6089, MIR609,
MIR6090, MIR615, MIR6165, MIR623, MIR633, MIR638, MIR641, MIR6500, MIR6508, MIR664A, MIR6754, MIR6813, MIR6814, MIR6821, MIR6825, MIR6846, MIR6853, MIR6855, MIR6860, MIR6871, MIR6895, MIR7-3, MIR7-3HG, MIR7152, MIR7155,
MIR7156, MIR760, MIR762, MIR762HG, MIR770, MIR7845, MIR7976, MIR802, MIR8074, MIR889, MIR9-3HG, MIR933, MIR938, MIR942, MIR99A, MIR99AHG, MIRLET7C, MIRLET7IHG, MIS18A, MIS18BP1, MISFA, MISO1, MISP3, MITF, MIX23,
MIXL1, MKI67, MKKS, MKLN1, MKLN1-AS, MKNK1, MKNK2, MKRN1, MKRN2, MKRN2OS, MKS1, MLC1, MLEC, MLH1, MLH3, MLLT1, MLLT10, MLLT3, MLLT6, MLN, MLPH, MLST8, MLX, MLXIP, MLYCD,
MMAB, MMADHC, MMD, MME, MMEL1, MMGT1, MMP11, MMP15, MMP16, MMP17, MMP2, MMP24OS, MMP25, MMP27, MMP7, MMP9, MMRN2, MMS19, MMS22L, MMUT, MN1, MNAT1, MND1, MNDA, MNMIP1,
MNS1, MNT, MNX1, MOAP1, MOB1A, MOB2, MOB3A, MOB4, MOCS1, MOG, MOGAT1, MOGS, MON1A, MON1B, MON2, MORC2-AS1, MORC3, MORF4L1, MORF4L2, MORN2, MOSMO, MOSPD2, MOSPD3, MOV10, MOV10L1,
MPC1, MPC2, MPG, MPHOSPH10, MPHOSPH10P1, MPHOSPH6, MPHOSPH8, MPHOSPH9, MPI, MPIG6B, MPLKIP, MPND, MPO, MPP1, MPP2, MPP4, MPP7, MPPE1, MPPE1P2, MPRIP, MPST, MPV17, MPV17L2, MPZ, MPZL1,
MPZL3, MRAS, MRC2, MRE11, MRFAP1, MRFAP1L1, MRFAP1L2, MRGBP, MRGPRF-AS1, MRGPRG-AS1, MRGPRX13P, MRGPRX2, MRM1, MRM2, MRNIP-DT, MRO, MROH1, MROH2A, MRPL1, MRPL11, MRPL12, MRPL14, MRPL16, MRPL17, MRPL18,
MRPL19, MRPL2, MRPL20, MRPL20-AS1, MRPL21, MRPL22, MRPL27, MRPL3, MRPL32, MRPL33, MRPL34, MRPL36, MRPL37, MRPL38, MRPL39, MRPL4, MRPL40, MRPL41, MRPL42, MRPL44, MRPL46, MRPL47, MRPL49, MRPL51, MRPL53,
MRPL54, MRPL55, MRPL57, MRPL58, MRPL9, MRPS10, MRPS10P2, MRPS11, MRPS12, MRPS14, MRPS15, MRPS16, MRPS17, MRPS18A, MRPS18B, MRPS18C, MRPS2, MRPS21, MRPS23, MRPS27, MRPS28, MRPS30, MRPS30-DT, MRPS31, MRPS31P5,
MRPS34, MRPS35, MRPS5, MRPS6, MRPS7, MRRF, MRTFA, MRTO4, MS4A1, MS4A14, MS4A15, MS4A3, MS4A6A, MS4A7, MSANTD1, MSANTD2, MSANTD2-AS1, MSANTD3, MSC, MSC-AS1, MSH2, MSH2-OT1, MSH3, MSH6, MSI2,
MSL1, MSL2, MSL3, MSMO1, MSMP, MSN, MSRB1, MST1, MST1L, MSTO1, MT-ATP6, MT-ATP8, MT-CO1, MT-ND1, MT-ND4, MT-ND4L, MT-RNR1, MT-TF, MT-TH, MT-TK, MT-TL1, MT-TL2, MT-TP, MT-TQ, MT-TR,
MT-TS1, MT-TS2, MT-TW, MT1E, MT1IP, MT1JP, MT1X, MT2A, MTA1, MTA1-DT, MTA2, MTA3, MTAP, MTARC1, MTBP, MTCH1, MTCL1, MTCO1P20, MTCO1P27, MTCO2P20, MTCO3P12, MTCO3P44, MTCP1, MTCYBP44, MTERF3,
MTERF4, MTF2, MTFR1L, MTFR2, MTG1, MTG2, MTHFD1, MTHFD1L, MTHFD2, MTHFD2L, MTHFD2P7, MTHFR, MTHFS, MTHFSD, MTIF2, MTIF3, MTMR1, MTMR10, MTMR11, MTMR12, MTMR14, MTMR3, MTMR4, MTMR7, MTMR9,
MTNAP1, MTND1P26, MTND2P18, MTND3P5, MTND5P11, MTND5P4, MTO1, MTOR, MTR, MTRES1, MTREX, MTRF1L, MTRFR, MTRR, MTSS1, MTURN, MTUS2, MTX1, MTX2, MUC1, MUC12, MUC17, MUC20, MUC6, MUS81

Factor: FOXO1 (forkhead box O1)
